# positive regulation of embryonic development

Organism: Caenorhabditis elegans
Source: Gene Ontology annotations
Aspect: biological process
Evidence codes: IEA electronic annotation; IGI genetic interaction; IMP mutant phenotype

Any process that activates or increases the frequency, rate or extent of embryonic development.

Genes annotated directly (20):
- cdk-11.1 (Cyclin-dependent kinase 11.1): involved in, IMP PMID:29886128; IEA
- cdk-11.2 (Cyclin-dependent kinase 11.2): involved in, IMP PMID:29886128; IEA
- dbt-1 (Lipoamide acyltransferase component of branched-chain alpha-keto acid dehydrogenase complex, mitochondrial): involved in, IMP PMID:26683372
- epg-8 (MRG domain-containing protein): involved in, IMP PMID:21116129
- imp-2 (Intramembrane protease 2): involved in, IMP PMID:15469912
- laf-1 (ATP-dependent RNA helicase laf-1): involved in, IGI with vbh-1 PMID:19361491; IMP PMID:19361491
- mus-81 (Crossover junction endonuclease MUS81): involved in, IMP PMID:23874210
- oma-1 (CCCH-type zinc finger protein oma-1): involved in, IGI with puf-5 PMID:25261697
- oma-2 (CCCH-type zinc finger protein oma-2): involved in, IGI with puf-5 PMID:25261697
- pdi-3 (Protein disulfide-isomerase): involved in, IGI with dpy-18 PMID:12424233
- puf-5 (Pumilio domain-containing protein 5): involved in, IGI with oma-1, oma-2 PMID:25261697
- rmh-1 (RecQ-mediated genome instability protein 1 homolog): involved in, IMP PMID:27011106; IMP PMID:34252074
- rmif-2 (RecQ-mediated genome instability protein 2 homolog): involved in, IMP PMID:34252074
- sem-2 (Transcription factor sem-2): involved in, IMP PMID:21307099
- slx-1 (Structure-specific endonuclease subunit SLX1 homolog): involved in, IMP PMID:23874210
- src-1 (Tyrosine protein-kinase src-1): involved in, IMP PMID:12527374
- tsp-12 (Tetraspanin-12): involved in, IGI with tsp-14 PMID:28068334
- tsp-14 (Tetraspanin-14): involved in, IGI with tsp-12 PMID:28068334
- vbh-1 (RNA helicase): involved in, IGI with laf-1 PMID:19361491
- xpf-1 (DNA repair endonuclease XPF): involved in, IMP PMID:23874210

Further genes annotated to more specific terms (1):
- sig-7 (Peptidyl-prolyl cis-trans isomerase sig-7)

Identifier: GO:0040019
Synonyms: up regulation of embryonic development; up-regulation of embryonic development; upregulation of embryonic development
Parent terms: is a regulation of embryonic development; is a positive regulation of developmental process; is a positive regulation of multicellular organismal process
Regulates: positively regulates embryo development
Child terms with annotated genes: positive regulation of gastrulation (1)
